# HNF1B (HNF1 homeobox B)

Organism: Homo sapiens
Source: ChEA3 tissue library, muscle
Content: genes co-expressed with the factor in samples of this tissue

Co-expressed genes (300):
RP11-350G24.2, TTLL5, AC091493.1, RPGRIP1, MINAR2, KRTAP5-4, OR8B5P, CYCSP35, RPS3AP46, ELAVL3, RP11-428P16.3, SEC63P2, FABP5P3, UBTFL9, MSI1, GSTT4, GPR35, CHST5, FFAR2, SCUBE1, OR9Q1, RNASEH2B, MTHFD2P1, SLC22A9, RP11-480O10.2,
OPRK1, RP11-473P24.2, HMGN1P14, CELF4, RP1-34L19.1, RP11-809N8.5, CELF5, GPR85, NIFKP4, ADRB1, TNFRSF13C, RHOXF2B, SLX4IP, AC012306.2, SULT1A1, WNT3, MS4A2, KB-1980E6.2, RP11-159K7.1, RP11-134C1.1, RP11-43P5.1, MIR9-1HG, USP27X, EFR3B, PGBD4,
BCDIN3D, RP11-334E6.2, PLA2G12B, CD3G, PRDM1, CIR1P2, TUBB8P7, HTR3C, CFAP144P1, EVPLL, FMR1NB, NLRP7, OC90, ALOXE3, OR7E35P, HCG4P8, NHLH1, CRYBA4, CHRNA2, LGI3, LL0XNC01-16G2.1, TEX19, NPBWR1, TMEM95, RP11-751L19.1,
RP1-102G20.2, HLA-G, DMRTB1, RP11-529A4.12, CFAP53, RPS5P7, TRIML2, DHDH, CABP2, PDGFA, CRYBB2, CCDC187, PAX1, TNK1, KRTAP10-7, NANOS2, KRTAP10-4, CRLF2, RP1-37N7.5, PNLDC1, U82695.5, AP000593.5, XRCC6P1, HSPD1P10, TARM1,
TIGD3, GRM3, HSPA6, GLT6D1, VCX3A, ACSM1, EEF1A1P31, GCM1, NUDC, ATP2B3, OR7E11P, FARSBP1, MTND5P11, HMGB1P26, LILRB1, AC073055.2, AC006989.2, THOC6, NDFIP1P1, RP11-548H18.2, PPIL6, DNMT3L, TPSP2, HMGB1P32, KRT18P3,
MYLKP1, KRT78, TCERG1L, RP11-358N4.3, DRD5, OR14I1, RP11-505O17.1, PRR30, RIPPLY1, VCX, TOX4, TUBB8P8, LHX5, FOXJ1, LHX8, DNAH17, RP11-720N19.1, MOGAT2, PRSS29P, DEDD2, TUBB8, ARL14, AP000648.6, RUNX3, CD1A,
RP11-93O17.2, TMPRSS9, MRGPRX2, KRTAP10-3, PAK3, PRSS55, GLOD5, RFX6, MTND4P24, NSG2, HSPA7, PPIE, RP11-309L24.6, MSX1, LLNLF-187D8.1, RSRC2, WDR43, ANKS1B, HSPA1L, CTD-2538G9.3, TEKT3, SLC25A48, FOXA2, GPA33, SERPINC1,
SERINC4, MTATP6P2, DCUN1D3, TMC4, EDN2, ZFAND2A, RLN3, CDH19, KIAA1210, TBR1, LRTM1, BTN1A1, C2orf78, GRIN2A, MMP25, RP11-680E19.1, IMPDH1P10, CNDP1, RP11-358N4.6, FAM76A, ONECUT1, GARIN3, CDH4, KRTAP19-5, RP11-986E7.2,
MARVELD2, AC114814.2, RP11-434D2.11, RCC2P3, ARHGAP44, DHX34, ANKS4B, IGBP1P4, KRT18P16, RAB17, PIGCP2, VSTM1, SFI1, OR7E55P, PRM1, MFAP1P1, C4orf50, MAS1, GALNT9, RSPH10B2, MPZL3, NAP1L4P2, MTATP8P1, IFNL2, SRCIN1,
ERICH5, IFNL3P1, RP11-38O14.6, CCR4, PUDPP3, HSPH1, TTC39C, TRIM64DP, AL590235.1, DNAAF3, IL31, FANK1, STIP1, OCLN, RPL7AP69, RP11-200A13.1, NR6A1, PPM1N, SPTSSB, ABC7-42418200C9.1, MTND4P12, DNAI2, ISX, SLC25A41, MYO3B,
GDPGP1, RP11-193H5.8, RP11-329N22.2, ASNSP6, KLLN, TIMM50, SCGB1D4, RP11-616M22.9, ACTN4P2, C9orf57, EI24P1, CTB-60E11.11, IL5RA, HNF4A, IPCEF1, OPN1MW2, ACVR2A, AC007204.3, DNAJC7, TEDDM1, WAS, ZNF652, KRT8P23, SSX4, SSX4B,
CNR2, HAUS5, MTND4P6, ADCY10, TRIM41, MMACHC, TULP2, DOK2, AC126365.1, ZNF578, GPATCH2, PLK5, ELAPOR1, COPS7B, ASCL1, SRGAP2B, CCDC88B, LELP1, TSPYL2, PCDHB1, PAX5, RP11-10A2.1, SLC22A1, EMX2, AMYP1
